monoubiquitinated protein deubiquitination
Homo sapiens, Harmonizome dataset GO Biological Process Annotations 2015

The removal of the ubiquitin group from a monoubiquitinated protein. (Gene Ontology, GO_0035520)

Link: http://amigo.geneontology.org/amigo/term/GO:0035520
Set type: biological process

Genes (9):
- USP47 (ubiquitin specific peptidase 47)
- MYSM1 (Myb like, SWIRM and MPN domains 1)
- ATXN3L (ataxin 3 like)
- USP15 (ubiquitin specific peptidase 15)
- ATXN3 (ataxin 3)
- USP16 (ubiquitin specific peptidase 16)
- ASXL1 (ASXL transcriptional regulator 1)
- BAP1 (BRCA1 associated deubiquitinase 1)
- USP1 (ubiquitin specific peptidase 1)
